Compounds and their targets, DGIdb
Organism: Homo sapiens

Benzoic acid derivative 1: SLC22A12 (TTD)
Cycloalkyl acid derivative 2: SLC22A12 (TTD)
Fused heterocyclic compound 12: SLC22A12 (TTD)
Sulfonamide derivative 11: SLC22A12 (TTD)
Tetrazole acetic acid derivative 1: SLC22A12 (TTD)
RDEA-684: SLC22A12 (TTD)
Benzofurans derivative 1: SLC22A12 (TTD)
Cycloalkyl acid derivative 1: SLC22A12 (TTD)
3-benzyloxyphenyloxoacetic acid derivative 1: SLC22A12 (TTD)
Phenylthioacetate derivative 1: SLC22A12 (TTD)
PMID27414413-Compound-Figure6right: SLC22A12 (TTD)
Ring-fused compound 1: SLC22A12 (TTD)
Sulfonamide derivative 10: SLC22A12 (TTD)
URC102: SLC22A12 (TTD)
2-ethyl-3-(4-hydroxy) benzoyl benzofuran derivative 1: SLC22A12 (TTD)
PMID27414413-Compound-Figure8right: SLC22A12 (TTD)
Succinamide derivative 1: SLC22A12 (TTD)
Tihoacetate derivative 1: SLC22A12 (TTD)
Triazole propanedioic acid derivative 1: SLC22A12 (TTD)
SHR-4640: SLC22A12 (inhibitor; ChEMBL)
DOTINURAD: SLC22A12 (inhibitor; ChEMBL, GuideToPharmacology)
VERINURAD: SLC22A12 (inhibitor; ChEMBL, GuideToPharmacology, TTD)
LESINURAD: SLC22A12 (inhibitor; ChEMBL, GuideToPharmacology, TTD); CYP2C9 (FDA, PharmGKB)
doxorubicinol: SLC22A16 (PharmGKB); AKR1A1 (PharmGKB); CBR1 (PharmGKB)
SARCNU: SLC22A3 (NCI)
DISPROCYNIUM24: SLC22A3 (inhibitor; GuideToPharmacology)
CARNITINE: SLC22A5 (DTC)
OXACILLIN: SLC22A8 (DTC)
Buproprion+zonisamide: SLC22A8 (TTD)
CTPI-2: SLC25A1 (inhibitor; GuideToPharmacology)
1,2,3-BENZENETRICARBOXYLIC ACID: SLC25A1 (inhibitor; GuideToPharmacology)
Rycals: SLC25A20 (TTD)
DSP-0565: SLC25A20 (TTD)
S-2150: SLC25A20 (TTD)
DIPROTEVERINE: SLC25A20 (TTD)
NEXOPAMIL: SLC25A20 (TTD)
SULCARDINE SULFATE: SLC25A20 (TTD); CALCA (TTD); XK (TTD)
OREMEPERMIN ALFA: SLC25A3 (TTD)
BONGKREK ACID: SLC25A4 (inhibitor; GuideToPharmacology)
CARBOXYATRACTYLOSIDE: SLC25A4 (inhibitor; GuideToPharmacology)
